squalene synthase [NAD(P)H] activity
Nakaseomyces glabratus CBS 138, Gene Ontology annotations

Catalysis of the reaction: 2 (2E,6E)-farnesyl diphosphate + H+ + NAD(P)H = 2 diphosphate + NAD(P)+ + squalene.

Identifier: GO:0051996
Synonyms: presqualene synthase activity; presqualene-diphosphate synthase activity; squalene synthase activity
Parent terms: is a prenyltransferase activity
Aspect: molecular function
Evidence codes: IMP mutant phenotype; ISA sequence alignment

Genes annotated directly (1):
- ERG9 (bifunctional farnesyl-diphosphate farnesyltransferase/squalene synthase): enables, IMP PMID:10952588; ISA PMID:10952588
